# phosphatidylglycerol metabolic process

Organism: Homo sapiens
Source: Harmonizome dataset GO Biological Process Annotations 2023
Set type: biological process
Association: gene-biological process associations from curated gene annotations
Measurement: association by literature curation

The chemical reactions and pathways involving phosphatidylglycerols, any of a class of phospholipids in which the phosphatidyl group is esterified to the hydroxyl group of glycerol. They are important constituents of cell membranes. (Gene Ontology, GO_0046471)

Genes (21):
- ABCA3 (ATP binding cassette subfamily A member 3)
- CDS2 (CDP-diacylglycerol synthase 2)
- CRLS1 (cardiolipin synthase 1)
- GPAM (glycerol-3-phosphate acyltransferase, mitochondrial)
- LPCAT1 (lysophosphatidylcholine acyltransferase 1)
- LPGAT1 (lysophosphatidylglycerol acyltransferase 1)
- MBOAT2 (membrane bound glycerophospholipid O-acyltransferase 2)
- PGS1 (phosphatidylglycerophosphate synthase 1)
- PLA2G10 (phospholipase A2 group X)
- PLA2G15 (phospholipase A2 group XV)
- PLA2G1B (phospholipase A2 group IB)
- PLA2G2F (phospholipase A2 group IIF)
- PLA2G3 (phospholipase A2 group III)
- PLA2G4A (phospholipase A2 group IVA)
- PLA2G4B (phospholipase A2 group IVB)
- PLA2G4D (phospholipase A2 group IVD)
- PLA2G4F (phospholipase A2 group IVF)
- PNPLA8 (patatin like domain 8, phospholipase A2)
- SERAC1 (serine active site containing 1)
- SLC27A1 (solute carrier family 27 member 1)
- TAFAZZIN (tafazzin, phospholipid-lysophospholipid transacylase)

Link: http://amigo.geneontology.org/amigo/term/GO_0046471
